Organism: Bos taurus
Source: Gene Ontology annotations
Aspect: molecular function
Evidence codes: IEA electronic annotation; ISS sequence or structural similarity

Genes annotated directly (1):
- MAPDA: enables, IEA; ISS (has input N(6)-methyl-AMP(2-); has output IMP(2-); part of toxic metabolite repair); ISS (has input CHEBI:235457; has output IMP(2-); part of toxic metabolite repair); ISS (has input N(6)-(dimethylallyl)adenosine 5'-phosphate(2-); has output IMP(2-); part of toxic metabolite repair); 1 more

GO term: N6-methyl-AMP deaminase activity
Catalysis of the reaction: H+ + H2O + N6-methyl-AMP = IMP + methylamine. Can also use N6-methyl-dAMP as a substrate.
Identifier: GO:0062154
Synonyms: MAPDA; N6-mAMP deaminase activity; N6-methyl-AMP/dAMP aminohydrolase
Parent terms: is a deaminase activity
